Organism: Xenopus tropicalis
Source: Gene Ontology annotations
Aspect: cellular component
Evidence codes: IBA biological aspect of ancestor; IEA electronic annotation; ISS sequence or structural similarity

Genes annotated directly (1):
- dvl2 (dishevelled segment polarity protein 2): located in, ISS

Genes annotated directly: located in, IEA (28):
- calr3 (calreticulin 3)
- cd200r1.2 (CD200 receptor 1 gene 2)
- cd44 (CD44 molecule (IN blood group))
- lpar2 (lysophosphatidic acid receptor 2)
- cfb (complement factor B)
- lpar3 (lysophosphatidic acid receptor 3)
- c1qa (complement C1q A chain)
- srpx2 (sushi-repeat containing protein X-linked 2)
- cd200r1 (CD200 receptor 1 gene 1)
- intu
- cd63 (CD63 molecule)
- cdh2 (cadherin 2)
- hnrnpu (heterogeneous nuclear ribonucleoprotein U (scaffold attachment factor A))
- fzd3 (frizzled class receptor 3)
- bace1 (beta-site APP-cleaving enzyme 1)
- c2 (complement C2)
- LOC116408942
- cd40lg (CD40 ligand (TNF superfamily, member 5, hyper-IgM syndrome))
- cd200r1.3 (CD200 receptor 1 gene 3)
- thbs1 (thrombospondin 1)
- c1r (complement C1r)
- pcsk9 (proprotein convertase subtilisin/kexin type 9)
- lpar1 (lysophosphatidic acid receptor 1)
- cxcr3.2 (C-X-C motif chemokine receptor 3 gene 2)
- l1cam
- tgfbr1 (transforming growth factor beta receptor I)
- calr (calreticulin)
- fzd6 (frizzled class receptor 6)

Genes annotated directly: located in, IEA | is active in, IBA (7):
sulf2, sulf1, tmx3, app, itga2, itga1, pdia3

Genes annotated directly: is active in, IBA (114):
il18r1, cuzd1.2, dip2a, LOC116407814, il1r2, umod.3, msln, dcstamp, itga9, LOC116410289, clstn3, itgad, sdc3, trem2, pdia4, itgb3, itgbl1, notch1, itga2b, ramp1, LOC116408688, LOC100489712, ramp2, scube2, LOC105946696,
itgal, LOC101733470, zpld1, wif1, mxra8, itga11, vwde, LOC116407813, antxr1, ngfr, LOC101731793, itga7, gpc3, itga6, igsf5, antxr2, itgb5, LOC116406496, itgb1, scarb1, itga3, dcc, lrfn2, neo1, itga8,
jam2, itga4, LOC116407732, gpc2, enpp1, itga10, itga5, LOC116407803, tectb, itgb6, cd36l, LOC116408571, LOC100490646, LOC100491382, il1rapl2, antxrl, cuzd1, cd36, gldn, clstn2, itgb7, gpc1, umodl1, itgav, strc,
scube1, LOC116412322, anos1, itgb8, sigirr, itgb4, il18rap, LOC116408943, LOC100491937, il1rap, LOC101735096, nlgn3, itgae, nradd, ambp, LOC116408944, LOC101732853, clstn1, fam234a, LOC105946711, gpc4, otoa, smim1, LOC116408256, umod,
XB5944457, LOC116412418, gpc6, il1r1, zpd, thdl17, il1rapl1, gpc5, pcsk6, itgb2, sdc2, LOC108645831, LOC100489882, sdc1

Further genes annotated to more specific terms (185):
LOC108644855, ccr2, mhc1-uba13.2, LOC100496024, LOC101732815, csf3r, gfra2, il11ra, LOC116406861, mhc1-uba13.4, LOC100497613, btnl8, epor, LOC116406853, LOC100490989, LOC116406732, mhc1-uca, mhc1-uda, mhc1-uba7.2, LOC101733331, mhc1-uba13.5, LOC101733623, il2rg, fcgr1, cd86,
aplnr, LOC116412330, mr1l, LOC100495868, LOC100144947, lepr, cntfr, LOC100497195, lct.2, ccr9, LOC100490553, XB5960289, mhc1-uba13, fcrl4, cd276, gpr25, LOC100489320, mog, cd79a, ada, LOC101732679, tfrc, LOC116409470, ccr3, mhc1-uba13.3,
cd28, LOC100495695, lifr, cd80, LOC101731855, mhc1-uba16.3, efna5, LOC100494293, cd248, LOC101731445, LOC116406859, LOC100490728, LOC101731430, tnfrsf14, il4r, ctla4, gfra3, fcer1g, LOC101733514, gfra1, LOC100496876, LOC100490686, LOC100485074, LOC116406858, ccr7,
rxfp4, mhc1-uba7.3, mpl, LOC100495229, rtn4rl2, LOC100496508, fcrl3, LOC100497039, mhc1-uba7.5, lct, cxcr4, LOC100494525, pdcd1lg2, cd40, LOC100496639, ackr4, LOC100490649, hhla2, il2rb, sema7a, ccr6, mhc1a, prlr, fas, LOC100495225,
LOC100496873, LOC100488970, cxcr5, btnl10.2 (prov), cd4, crlf1, tnfrsf10b, vtcn1, LOC100494132, LOC100490896, clec14a, LOC101733573, LOC100496351, LOC108648322, LOC100493956, cd226, LOC100485233, ccr8, LOC116406856, csf2rb, pecam1, osmr, LOC116406665, LOC100496169, cd22,
cd79b, ada.2, LOC105948365, LOC116406481, tnfrsf11a, ccr10, mhc1-uba7.4, btn1a1l, LOC105945166, LOC116406483, lrrc24, gfral, btn2a2, fcrlb, rs1, il7r, tfr2, LOC101731191, agtr2, LOC100491716, LOC100494618, il21r, mhc1-uea, LOC100493237, LOC100489117,
selp, il13ra2, LOC100492877, LOC101733452, LOC100495215, LOC108644486, cd3e, LOC116409657, mhc1-uba1.2, agtr1, mhc1-uba5, ncib, cxcr2, cxcr3, btnl2, LOC101734387, atp6ap2, LOC100486763, LOC105948225, LOC108648274, il6st, bdkrb2, LOC100490516, LOC101733812, adgra3,
LOC101732940, LOC100494460, icoslg, LOC116406581, cd3g, XB5949738, gfra4, thy1, LOC105945518, LOC100496798

GO term: cell surface
The external part of the cell wall and/or plasma membrane.
Identifier: GO:0009986
Synonyms: cell associated; cell bound
Parent terms: is a cellular anatomical structure
Child terms with annotated genes: external side of plasma membrane (188)
